Organism: Homo sapiens
Source: MSigDB 2026.2.Hs, GO biological process

Members (28):
ZNF488 MDK MAG NOTCH1 SPINT1 DAG1 QKI MYRF PRMT5 MIR142 PTPRZ1 SERPINE2 TTBK1 BIN1 ZNF365 CXCR4 ID2 EGR2 TNFRSF1B HES1 PTN TGFB1 DICER1 BMP2 CLCN2
CLCF1 TENM4 IL34

Gene set: GOBP_POSITIVE_REGULATION_OF_GLIAL_CELL_DIFFERENTIATION
positive regulation of glial cell differentiation
Exact source: GO:0045687
